GOMF_PROTEIN_KINASE_ACTIVITY
Homo sapiens, MSigDB 2026.2.Hs, GO molecular function

protein kinase activity

Exact source: GO:0004672

Members (563):
AAK1, ABL1, ABL2, ACVR1, ACVR1B, ACVR1C, ACVR2A, ACVR2B, ACVRL1, AKT1, AKT2, AKT3, ALK, ALPK1, ALPK2, ALPK3, AMHR2, ANKK1, ARAF, ATM, ATP23, ATR, AURKA, AURKB, AURKC,
AVP, AXL, BAZ1B, BCKDK, BCR, BLK, BLVRA, BMP2K, BMPR1A, BMPR1B, BMPR2, BMX, BRAF, BRD2, BRD3, BRD4, BRDT, BRSK1, BRSK2, BTK, BUB1, BUB1B, C8orf44-SGK3, CAD, CAMK1,
CAMK1D, CAMK1G, CAMK2A, CAMK2B, CAMK2D, CAMK2G, CAMK4, CAMKK1, CAMKK2, CAMKV, CASK, CCL2, CCL3, CCL5, CCL8, CCND1, CCND3, CCNK, CDC42BPA, CDC42BPB, CDC42BPG, CDC7, CDK1, CDK10, CDK11A,
CDK11B, CDK12, CDK13, CDK14, CDK15, CDK16, CDK17, CDK18, CDK19, CDK2, CDK20, CDK3, CDK4, CDK5, CDK5R1, CDK6, CDK7, CDK8, CDK9, CDKL1, CDKL2, CDKL3, CDKL4, CDKL5, CHEK1,
CHEK2, CHKA, CHUK, CIITA, CILK1, CIT, CLK1, CLK2, CLK3, CLK4, COQ8A, COQ8B, CPNE3, CRIM1, CSF1R, CSK, CSNK1A1, CSNK1A1L, CSNK1D, CSNK1E, CSNK1G1, CSNK1G2, CSNK1G3, CSNK2A1, CSNK2A2,
CSNK2A3, CSNK2B, DAPK1, DAPK2, DAPK3, DCAF1, DCLK1, DCLK2, DCLK3, DDR1, DDR2, DGKQ, DIPK1C, DMPK, DSTYK, DYRK1A, DYRK1B, DYRK2, DYRK3, DYRK4, EEF2K, EFEMP1, EFNA3, EFNA4, EFNB3,
EGFR, EIF2AK1, EIF2AK2, EIF2AK3, EIF2AK4, EPHA1, EPHA10, EPHA2, EPHA3, EPHA4, EPHA5, EPHA6, EPHA7, EPHA8, EPHB1, EPHB2, EPHB3, EPHB4, EPHB6, ERBB2, ERBB3, ERBB4, ERN1, ERN2, FAM20C,
FASTK, FER, FES, FGFR1, FGFR2, FGFR3, FGFR4, FGFRL1, FGR, FJX1, FLT1, FLT3, FLT4, FRK, FYN, GAK, GRK1, GRK2, GRK3, GRK4, GRK5, GRK6, GRK7, GSK3A, GSK3B,
GUCY2C, GUCY2D, GUCY2F, HASPIN, HCK, HIPK1, HIPK2, HIPK3, HIPK4, HJV, HTATIP2, HUNK, IGF1R, IKBKB, IKBKE, ILK, INSR, INSRR, IRAK1, IRAK3, IRAK4, ITK, ITPKA, JAK1, JAK2,
JAK3, KALRN, KDR, KIT, KSR1, KSR2, LATS1, LATS2, LCK, LIMK1, LIMK2, LMTK1, LMTK2, LMTK3, LRRK1, LRRK2, LTBP1, LTBP4, LTK, LYN, MAK, MAP2K1, MAP2K2, MAP2K3, MAP2K4,
MAP2K5, MAP2K6, MAP2K7, MAP3K1, MAP3K10, MAP3K11, MAP3K12, MAP3K13, MAP3K14, MAP3K15, MAP3K19, MAP3K2, MAP3K20, MAP3K21, MAP3K3, MAP3K4, MAP3K5, MAP3K6, MAP3K7, MAP3K8, MAP3K9, MAP4K1, MAP4K2, MAP4K3, MAP4K4,
MAP4K5, MAPK1, MAPK10, MAPK11, MAPK12, MAPK13, MAPK14, MAPK15, MAPK3, MAPK4, MAPK6, MAPK7, MAPK8, MAPK9, MAPKAP1, MAPKAPK2, MAPKAPK3, MAPKAPK5, MARK1, MARK2, MARK3, MARK4, MAST1, MAST2, MAST3,
MAST4, MASTL, MATK, MELK, MERTK, MET, MINK1, MKNK1, MKNK2, MLST8, MMD, MMD2, MOK, MOS, MST1R, MTOR, MUSK, MYLK, MYLK2, MYLK3, MYLK4, MYO3A, MYO3B, NEK1, NEK10,
NEK11, NEK2, NEK3, NEK4, NEK5, NEK6, NEK7, NEK8, NEK9, NIM1K, NLK, NME1, NME2, NME7, NPR1, NPR2, NRBP1, NRBP2, NRK, NRP1, NRP2, NTRK1, NTRK2, NTRK3, NUAK1,
NUAK2, OBSCN, OXSR1, PAK1, PAK2, PAK3, PAK4, PAK5, PAK6, PASK, PBK, PCK1, PCK2, PDGFRA, PDGFRB, PDGFRL, PDIK1L, PDK1, PDK2, PDK3, PDK4, PDPK1, PEAK1, PEAK3, PGK1,
PHKA1, PHKA2, PHKG1, PHKG2, PIK3C3, PIK3CA, PIK3CB, PIK3CG, PIK3R4, PIKFYVE, PIM1, PIM2, PIM3, PINK1, PKDCC, PKM, PKMYT1, PKN1, PKN2, PKN3, PLK1, PLK2, PLK3, PLK4, PNCK,
POMK, PPM1D, PPP1R9B, PRAG1, PRKAA1, PRKAA2, PRKAB2, PRKACA, PRKACB, PRKACG, PRKAG1, PRKAG2, PRKAG3, PRKCA, PRKCB, PRKCD, PRKCE, PRKCG, PRKCH, PRKCI, PRKCQ, PRKCZ, PRKD1, PRKD2, PRKD3,
PRKDC, PRKG1, PRKG2, PRKX, PRP4K, PSKH1, PSKH2, PTK2, PTK2B, PTK6, PTK7, RAF1, RASSF2, RET, RICTOR, RIOK1, RIOK2, RIOK3, RIPK1, RIPK2, RIPK3, RIPK4, ROCK1, ROCK2, ROR1,
ROR2, ROS1, RPS6KA1, RPS6KA2, RPS6KA3, RPS6KA4, RPS6KA5, RPS6KA6, RPS6KB1, RPS6KB2, RPTOR, RSKR, SBK1, SBK2, SBK3, SGK1, SGK2, SGK3, SIK1, SIK2, SIK3, SLK, SMG1, SNRK, SOSTDC1,
SPEG, SPEGNB, SRC, SRMS, SRPK1, SRPK2, SRPK3, STK10, STK11, STK16, STK17A, STK17B, STK24, STK25, STK26, STK3, STK31, STK32A, STK32B, STK32C, STK33, STK35, STK36, STK38, STK38L,
STK39, STK4, STK40, STKLD1, STYK1, SYK, TAF1, TAF1L, TAOK1, TAOK2, TAOK3, TBCK, TBK1, TEC, TEK, TESK1, TESK2, TEX14, TGFBR1, TGFBR2, TGFBR3, TGFBR3L, TIE1, TLK1, TLK2,
TNIK, TNK1, TNK2, TNNI3K, TOP1, TP53RK, TRIM24, TRIM28, TRIO, TRPM6, TRPM7, TSSK1B, TSSK2, TSSK3, TSSK4, TSSK6, TTBK1, TTBK2, TTK, TTN, TXK, TYK2, TYRO3, UHMK1, ULK1,
ULK2, ULK3, VRK1, VRK2, VRK3, WEE1, WEE2, WNK1, WNK2, WNK3, WNK4, YES1, ZAP70
